# regulation of protein modification process

Organism: Homo sapiens
Source: Harmonizome dataset GO Biological Process Annotations 2025
Set type: biological process
Association: gene-biological process associations from curated gene annotations
Measurement: association by literature curation

Any process that modulates the frequency, rate or extent of the covalent alteration of one or more amino acid residues within a protein. (Gene Ontology, GO_0031399)

Genes (32):
- ABCA2 (ATP binding cassette subfamily A member 2)
- ACER2 (alkaline ceramidase 2)
- ASPSCR1 (ASPSCR1 tether for SLC2A4, UBX domain containing)
- ATG10 (autophagy related 10)
- ATG14 (autophagy related 14)
- ATG7 (autophagy related 7)
- CADM4 (cell adhesion molecule 4)
- CCAR2 (cell cycle and apoptosis regulator 2)
- CCDC134 (coiled-coil domain containing 134)
- CCNYL1 (cyclin Y like 1)
- CORO1C (coronin 1C)
- FER (FER tyrosine kinase)
- FKTN (fukutin)
- FN1 (fibronectin 1)
- FNIP1 (folliculin interacting protein 1)
- FNIP2 (folliculin interacting protein 2)
- HSPB1 (heat shock protein family B (small) member 1)
- KDM4D (lysine demethylase 4D)
- LYN (LYN proto-oncogene, Src family tyrosine kinase)
- NDUFS4 (NADH:ubiquinone oxidoreductase subunit S4)
- NOP53 (NOP53 ribosome biogenesis factor)
- PHIP (PHIP subunit of CUL4-Ring ligase complex)
- PLXNB2 (plexin B2)
- PPIB (peptidylprolyl isomerase B)
- PTK2 (protein tyrosine kinase 2)
- RABL3 (RAB, member of RAS oncogene family like 3)
- ROPN1 (rhophilin associated tail protein 1)
- ROPN1B (rhophilin associated tail protein 1B)
- ROPN1L (rhophilin associated tail protein 1 like)
- SESN2 (sestrin 2)
- SOCS1 (suppressor of cytokine signaling 1)
- STAT2 (signal transducer and activator of transcription 2)

Link: http://amigo.geneontology.org/amigo/term/GO:0031399
